GO term: ABC-type xenobiotic transporter activity
Species: Xenopus tropicalis
Database: Gene Ontology annotations
Description: Catalysis of the reaction: ATP + H2O + xenobiotic(in) = ADP + phosphate + xenobiotic(out).
Identifier: GO:0008559
Synonyms: ATP-dependent xenobiotic transmembrane transporter activity; xenobiotic transmembrane transporting ATPase activity
Parent terms: is a xenobiotic transmembrane transporter activity; is a ABC-type transporter activity
Aspect: molecular function
Evidence codes: IBA biological aspect of ancestor; IEA electronic annotation

Genes annotated directly (2):
- abcc6 (ATP binding cassette subfamily C member 6): enables, IBA
- LOC100493583 (multidrug resistance-associated protein 1): enables, IBA

Genes annotated directly: enables, IEA; IBA (4):
abcc1, abcc10, abcc2, abcc3

Genes annotated directly: enables, IEA (10):
- abcb1 (provisional) (provisional ortholog of ATP binding cassette subfamily B member 1)
- abcb1l.2 (ATP-dependent translocase ABCB1 like gene 2)
- abcb5 (ATP binding cassette subfamily B member 5)
- abcc12 (ATP binding cassette subfamily C member 12)
- abcc4 (ATP binding cassette subfamily C member 4)
- abcc5 (ATP binding cassette subfamily C member 5)
- abcg2 (ATP binding cassette subfamily G member 2 (Junior blood group))
- LOC100485969 (ATP-binding cassette sub-family B member 5)
- LOC116406449 (ATP-binding cassette sub-family B member 5-like)
- ralbp1 (ralA binding protein 1)
